Organism: Homo sapiens
Source: Harmonizome dataset TISSUES Text-mining Tissue Protein Expression Evidence Scores
Set type: tissue
Association: protein-tissue associations from automated text-mining of biomedical literature
Measurement: association by text-mining

Genes (166):
IL2, CD4, CSF2, CD58, IL3, CD28, ICAM1, THY1, IL1A, CD34, CD86, IL2RA, IL4, CD80, IL1B, CD40, TNF, CD2, TRAC, CD5, CD40LG, IL6, HLA-DRB1, IFNA1, HLA-B,
ITGAL, IL10, CD68, CTLA4, CD69, TNFSF8, TFRC, CALHM6, HAVCR1, TGFB1, RHBDD3, NCAM1, CD276, EPCAM, STK16, CD19, MBP, CD1C, ITGAM, FCGR1A, RGMA, EPO, HLA-E, MGA, SLC35G5,
LTA, PGM1, NELFCD, APC, LYZ, THPO, EFTUD2, S100A9, ITGA4, IL12B, KITLG, VCAM1, SPHAR, TLR8, B3GAT1, TLR7, DNAH8, PTPRC, CD1B, CSF1, TNFSF4, PRF1, FN1, CD38, AOC3,
CD83, RELB, CD14, PAXBP1, CD8B, B2M, CSF3, CD79A, CD72, IFIH1, SIGLEC10, ALB, GJB6, REL, IL25, CD44, CD7, HLA-C, TACSTD2, IL5, TXNRD3, CCL3, AMT, FBL, ABCB9,
ITGA5, IPO13, MRPL58, FLT3, PRAMEF20, TF, HAVCR2, ITGB2, BANK1, CD5L, HDAC7, HLA-A, CD1A, NBPF8, FOXP3, DCT, FBLL1, BATF2, MARCHF1, BCR, LMNA, MTX2, TNFSF9, KLRK1, MCM8,
IL9, GZMB, H2AC20, H2AC18, H2AC19, SEMA4D, NT5E, TLR2, MTM1, FCER2, H2BC10, H2BC6, IL15, IGH, H2BC8, IGHE, HLA-DPB1, FLT3LG, CD37, CD247, FUT2, LCK, TLR3, CRBN, CXCR5,
SPN, IFNG, SIVA1, LILRB4, VIL1, NGF, CRKL, SUPT20H, ACP3, CXCR4, NSL1, CNOT12, KLRD1, HLA-DRB4, AFF2, LGALS3

Set: culture condition:antigen-presenting cell
An antigen-presenting cell is a cell that displays foreign antigen complex with major histocompatibility complex on its surface. (BRENDA Tissue and Enzyme Source Ontology, BTO_0002008)
